mitotic DNA integrity checkpoint signaling
Saccharomyces cerevisiae S288C, Gene Ontology annotations

A signaling process that controls cell cycle progression in response to changes in DNA structure by monitoring the integrity of the DNA during mitosis. The DNA integrity checkpoint begins with detection of DNA damage, defects in DNA structure or DNA replication, and ends with signal transduction.

Identifier: GO:0044774
Synonyms: intracellular signal transduction involved in mitotic cell cycle G2/M transition decatenation checkpoint; intracellular signal transduction involved in topo II checkpoint; intracellular signal transduction pathway involved in mitotic DNA integrity checkpoint; intracellular signaling cascade involved in mitotic cell cycle G2/M transition decatenation checkpoint; intracellular signaling cascade involved in mitotic DNA integrity checkpoint; intracellular signaling cascade involved in topo II checkpoint
Parent terms: is a mitotic cell cycle checkpoint signaling; is a DNA integrity checkpoint signaling
Child terms with annotated genes: mitotic DNA replication checkpoint signaling (10); mitotic DNA damage checkpoint signaling (27)
Aspect: biological process
Evidence codes: IGI genetic interaction

Genes annotated directly (5):
- MAD2 (spindle checkpoint protein MAD2): involved in, IGI with TOP2 PMID:16651657
- IPL1 (aurora kinase): involved in, IGI with TOP2 PMID:16651657
- MAD3 (Mad3p): involved in, IGI with TOP2 PMID:16651657
- MAD1 (coiled-coil domain-containing protein MAD1): involved in, IGI with TOP2 PMID:16651657
- BUB3 (Bub3p): involved in, IGI with TOP2 PMID:16651657

Further genes annotated to more specific terms (30):
BRE1 CDC34 CDC53 CDC7 CHK1 CHL1 DBF4 DDC1 DIA2 DNA2 DOT1 DPB11 ELG1 ESC2 FAR11 HRT1 MEC3 MMS4 MRC1 MRE11 MUS81 POL2 RAD24 RAD53 RAD6
RAD9 SGS1 SKP1 SLD2 SLD3
